Organism: Homo sapiens
Source: Enrichr library Virus-Host PPI P-HIPSTer 2020
Set type: human proteins that interact, or are predicted to interact, with a virus or viral protein
Resource: http://phipster.org/

Genes (28):
BRCA1, FN1, CD46, CSNK2A1, STAT1, YWHAZ, YWHAB, SVEP1, CSMD3, SRC, NPM1, BAG3, YWHAG, SFN, YWHAQ, CD55, ELAVL1, ITGA4, CSMD1, SELP, GRB2, YWHAE, STAT3, C4BPA, CSMD2,
YWHAH, APP, ICAM1

Set: Human rhinovirus A31 1B
